meiotic strand invasion involved in reciprocal meiotic recombination
Rattus norvegicus, Gene Ontology annotations

The cell cycle process in which double strand breaks are formed and repaired through a double Holliday junction intermediate resulting in meiotic recombination. Meiotic recombination is the cell cycle process in which double strand breaks are formed and repaired through a double Holliday junction intermediate.

Identifier: GO:0010774
Parent terms: is a meiotic strand invasion; part of reciprocal meiotic recombination
Aspect: biological process
Evidence codes: IBA biological aspect of ancestor

Genes annotated directly (1):
- Psmc3ip (PSMC3 interacting protein): involved in, IBA
